Gene list: MYBL1 human tf ARCHS4 coexpression
Species: Homo sapiens
Database: Enrichr library ARCHS4 TFs Coexp
Set type: genes whose expression correlates most with the named gene across public RNA-seq samples
Resource: http://amp.pharm.mssm.edu/archs4

Genes (299):
DOK2, MYH9, MDC1, AC069542.1, CTD-2207O23.3, RP9, ALKBH7, PRF1, TUBE1, ARHGEF1, HCST, ERBIN, ANLN, PLAC8, IL17RA, RP11-153M7.3, GPR174, STK4, RPL23, EEF1A1P3, RPS20P10, CD300A, ECE1, CDC42SE1, WIPF1,
MX2, UBE2G2, TADA3, TBC1D3L, ZNF384, ALOX12P2, PLA2G6, SLC24A4, MTA2, FLNA, RNF44, RPL15P3, ITGB1, S1PR5, KCTD20, RUNX3, TEPSIN, ASXL1, CYTH1, NACA, RBL2, FAM133DP, ETS1, ADAM3A, DSTNP2,
TRAPPC10, RP11-1094M14.8, BYSL, UMAD1, LCP2, FAM9B, RPL23AP42, PCYT1A, RP11-402J6.3, RP3-370M22.8, CKLF, RNF166, EFCAB9, WDR83, CAPN2, NANOS1, YTHDC1, TTC8, PI4KA, ATP11B, HAUS8, RPL31P63, TRDC, PATL2, DOCK10,
RP11-465N4.2, UNC50, CTD-2574D22.6, SMC4, MAP2K2, MAP2K1, RAC2, RP1-164F3.8, SUN2, RNF169, KDM2A, CEP55, RNF213, IKBKB, BTN3A3, MED14, MED15, SMAD3, RP11-64C12.3, CCDC28A, DMC1, THAP9, CTSC, TRBJ1-1, RPL36AP21,
RASA3, CD2BP2, TRAM2, RPL5P26, ADCY7, TLN1, CDC25B, PXN, C11orf21, ZNF831, FAF2, OR6R2P, NOTCH2, RAD9A, FUNDC2, RILPL2, CCNY, S1PR1, RFX2, RP1-278E11.3, MYOF, CHST2, SNX29P2, DESI2, AC009120.8,
ATP6V1C1, PTPRC, SMCHD1, IKZF1, EVL, MTHFSD, MBNL1, CCN6, AC013444.1, RPS7P1, AGBL4, NOD2, PTPRJ, CARD16, STK10, RP11-89K11.1, WDR1, PARP8, TPX2, SELENOV, AHNAK, NRF1, NACAP5, EFHD2, IQGAP1,
ADGRE5, AL928654.7, CYP4F29P, KPNB1, RP11-686D22.10, CARINH, RNFT1P3, PPP1R18, AC079834.1, OR7D2, IFFO1, SF3A1, MAP3K8, RPL7AP31, DYRK2, SEPTIN1, CYLD, ARHGAP30, UAP1, ATM, AC093107.7, ANKRD13A, IL18RAP, MAP3K1, MRPL57,
ZNF257, RASSF1, TMC8, RBM12, TAP2, JADE2, ZNF367, GVINP1, AL121578.7, CDIPT, CTB-133G6.1, PHF12, BCL9L, FGFBP2, FYB1, SYNE1, GTF2E2, ABC13-47488600E17.1, CRIM1, UHMK1, RIPOR2, RP11-613H2.2, TMEM200B, IL10RA, PRKCH,
PIAS1, C12orf60, RPS23P2, MSN, NBPF3, SSH2, NLRC5, KCTD10, P3H2, ENSA, THAP2, ITK, KCNN1, DEPDC1, CD6, TM7SF3, MORN1, ATP8B2, SLC1A7, CCDC144CP, GALNT10, HARS1, IL2RB, HLA-E, NLRC3,
PAF1, ARSG, POLQ, ITGAL, DENND1C, PIDD1, RASAL3, NT5E, ZAP70, PRR11, TMOD3, CHRM5, SLFN5, JAK1, RP11-762H8.2, BTN3A1, CLDN15, CCDC88C, RP11-234N17.1, FCGR3A, CD247, NAAA, WBP1L, NEK2, IL7R,
CARD11, CTC-479C5.12, UBE4B, RPL5P34, PRSS23, XPO6, ACADSB, KIF11, RP11-1036E20.7, ZBP1, MIER2, DEGS2, LNPEP, DIAPH1, ADAMTSL5, APBA3, TRAPPC3, TRIM73, BCAS2, RP11-1110J8.1, FUBP3, C1GALT1C1, MAP3K14, UTRN, ACTN4,
SKAP1, RP4-791C19.1, OSBPL3, CTD-2192J16.22, FAAP24, MAPRE1, IGF2R, ZDHHC23, MTCO1P2, TGFB1, PREX1, ABHD17A, RP11-570G20.1, LYAR, CH507-9B2.9, EEF1A1P31, SEPTIN9, AKNA, CCDC74BP1, STK38, BTG1, TMC6, UBA52P5, TANGO2
